# Glutathionuria

Organism: Homo sapiens
Source: Human Phenotype Ontology gene annotations

Level of glutathione in the urine above the upper limit of normal.

Genes with this phenotype in their diseases (1):
- GGT1 (gamma-glutamyltransferase 1): gamma-glutamyl transpeptidase deficiency (OMIM:231950, 2/2); Gamma-glutamyl transpeptidase deficiency (ORPHA:33573, very frequent)

Identifier: HP:0034586
Synonyms: Glutathione high in urine
Parent terms: is a Increased urinary non-proteinogenic amino acid level
